Scapanus orarius: curated Gene Ontology annotations
Source: UniProt-GOA
Evidence codes: ISS sequence or structural similarity

mitochondrial inner membrane (cellular component, GO:0005743)
- MT-CYB (Cytochrome b): located in, ISS
